Relations of Homo sapiens HSD17B13 in curated interaction databases, through Pathway Commons

HSD17B13 interacts with ABHD16A (IntAct/BioGRID) [PMID 32296183]; ADGRE2 (IntAct/BioGRID) [PMID 32296183]; AGPAT3 (IntAct/BioGRID) [PMID 32296183]; AGPAT4 (IntAct/BioGRID) [PMID 32296183]; AGTRAP (IntAct/BioGRID) [PMID 32296183]; AIG1 (IntAct/BioGRID) [PMID 32296183]; ANKRD46 (IntAct/BioGRID) [PMID 32296183]; AOC3 (IntAct/BioGRID) [PMID 32296183]; APOA2 (IntAct/BioGRID) [PMID 32296183]; ARL6IP1 (IntAct/BioGRID) [PMID 32296183]; ATP6V0C (IntAct/BioGRID) [PMID 32296183]; BBC3 (IntAct/BioGRID) [PMID 32296183]; BRICD5 (IntAct/BioGRID) [PMID 32296183]; C3orf52 (IntAct/BioGRID) [PMID 32296183]; CACNG1 (IntAct/BioGRID) [PMID 32296183]; CALHM6 (IntAct/BioGRID) [PMID 32296183]; CCDC167 (IntAct/BioGRID) [PMID 32296183]; CDIPT (IntAct/BioGRID) [PMID 32296183]; CLDN10 (IntAct/BioGRID) [PMID 32296183]; CLDN19 (IntAct/BioGRID) [PMID 32296183]; CLDN4 (IntAct/BioGRID) [PMID 32296183]; CLDND2 (IntAct/BioGRID) [PMID 32296183]; CMTM5 (IntAct/BioGRID) [PMID 32296183]; CMTM7 (IntAct/BioGRID) [PMID 32296183]; CYB5R3 (IntAct/BioGRID) [PMID 32296183].
HSD17B13 interacts with CYBC1 (IntAct/BioGRID) [PMID 32296183]; CYP4F2 (IntAct/BioGRID) [PMID 32296183]; DIABLO (IntAct/BioGRID) [PMID 32296183]; EBP (IntAct/BioGRID) [PMID 32296183]; ECI2 (BioGRID) [PMID 26186194]; ECPAS (IntAct/BioGRID) [PMID 32296183]; ERGIC2 (BioGRID) [PMID 33961781]; ERGIC3 (BioGRID) [PMID 33961781]; FATE1 (IntAct/BioGRID) [PMID 32296183]; FAXDC2 (IntAct/BioGRID) [PMID 32296183]; FETUB (IntAct/BioGRID) [PMID 32296183]; GJB2 (IntAct/BioGRID) [PMID 32296183]; GOLM1 (IntAct/BioGRID) [PMID 32296183]; GOSR2 (IntAct/BioGRID) [PMID 32296183]; GYPB (IntAct/BioGRID) [PMID 32296183]; HARS2 (BioGRID) [PMID 33961781]; HSD3B7 (IntAct/BioGRID) [PMID 32296183]; IGFBP5 (IntAct/BioGRID) [PMID 32296183]; INSIG2 (IntAct/BioGRID) [PMID 32296183]; INTS1 (BioGRID) [PMID 33961781]; ITGAM (IntAct/BioGRID) [PMID 32296183]; JAGN1 (IntAct/BioGRID) [PMID 32296183]; LPCAT2 (IntAct/BioGRID) [PMID 32296183]; LRAT (IntAct/BioGRID) [PMID 32296183]; MARCHF5 (IntAct/BioGRID) [PMID 32296183].
HSD17B13 interacts with MFSD5 (IntAct/BioGRID) [PMID 32296183]; MGLL (IntAct/BioGRID) [PMID 32296183]; MIEF2 (IntAct/BioGRID) [PMID 32296183]; MMP14 (IntAct/BioGRID) [PMID 32296183]; MOSPD3 (IntAct/BioGRID) [PMID 32296183]; MS4A1 (IntAct/BioGRID) [PMID 32296183]; NAPB (IntAct/BioGRID) [PMID 32296183]; NAT8 (IntAct/BioGRID) [PMID 32296183]; NRM (IntAct/BioGRID) [PMID 32296183]; ORMDL3 (IntAct/BioGRID) [PMID 32296183]; P4HTM (BioGRID) [PMID 33961781]; PBX3 (IntAct/BioGRID) [PMID 32296183]; PLIN3 (IntAct/BioGRID) [PMID 32296183]; PLN (IntAct/BioGRID) [PMID 32296183]; PLP2 (IntAct/BioGRID) [PMID 32296183]; PNLIPRP1 (IntAct/BioGRID) [PMID 32296183]; PTPN9 (IntAct/BioGRID) [PMID 32296183]; RABAC1 (IntAct/BioGRID) [PMID 32296183]; RAP1B (BioGRID) [PMID 33961781]; REEP6 (IntAct/BioGRID) [PMID 32296183]; RHOU (BioGRID) [PMID 26598620]; RPRM (IntAct/BioGRID) [PMID 32296183]; RUSF1 (IntAct/BioGRID) [PMID 32296183]; SACM1L (IntAct/BioGRID) [PMID 32296183]; SCAMP5 (IntAct/BioGRID) [PMID 32296183].
HSD17B13 interacts with SCARF1 (IntAct/BioGRID) [PMID 32296183]; SCD (IntAct/BioGRID) [PMID 32296183]; SEC22B (IntAct/BioGRID) [PMID 32296183]; SERP1 (IntAct/BioGRID) [PMID 32296183]; SFT2D2 (IntAct/BioGRID) [PMID 32296183]; SFXN1 (IntAct/BioGRID) [PMID 32296183]; SFXN2 (IntAct/BioGRID) [PMID 32296183]; SFXN3 (IntAct/BioGRID) [PMID 32296183]; SKIC2 (BioGRID) [PMID 33961781]; SLC25A46 (IntAct/BioGRID) [PMID 32296183]; SLC30A3 (IntAct/BioGRID) [PMID 32296183]; SLC35B4 (IntAct/BioGRID) [PMID 32296183]; SLC35E4 (IntAct/BioGRID) [PMID 32296183]; SMIM1 (IntAct/BioGRID) [PMID 32296183]; SNORC (IntAct/BioGRID) [PMID 32296183]; SPG21 (IntAct/BioGRID) [PMID 32296183]; ST6GAL2 (IntAct/BioGRID) [PMID 32296183]; STRIT1 (IntAct) [PMID 32296183]; STX5 (IntAct/BioGRID) [PMID 32296183]; STX7 (IntAct/BioGRID) [PMID 32296183]; TBRG4 (IntAct/BioGRID) [PMID 32296183]; TF (IntAct/BioGRID) [PMID 32296183]; THSD7A (IntAct/BioGRID) [PMID 32296183]; TIMM23 (IntAct/BioGRID) [PMID 32296183]; TIMMDC1 (IntAct/BioGRID) [PMID 32296183].
HSD17B13 interacts with TMEM100 (IntAct/BioGRID) [PMID 32296183]; TMEM120A (IntAct/BioGRID) [PMID 32296183]; TMEM140 (IntAct/BioGRID) [PMID 32296183]; TMEM14C (IntAct/BioGRID) [PMID 32296183]; TMEM167B (IntAct/BioGRID) [PMID 32296183]; TMEM19 (IntAct/BioGRID) [PMID 32296183]; TMEM203 (IntAct/BioGRID) [PMID 32296183]; TMEM222 (IntAct/BioGRID) [PMID 32296183]; TMEM229B (IntAct/BioGRID) [PMID 32296183]; TMEM243 (IntAct/BioGRID) [PMID 32296183]; TMEM255B (IntAct/BioGRID) [PMID 32296183]; TMEM31 (BioGRID) [PMID 32296183]; TMEM42 (IntAct/BioGRID) [PMID 32296183]; TMEM60 (IntAct/BioGRID) [PMID 32296183]; TMEM86B (IntAct/BioGRID) [PMID 32296183]; TMEM97 (IntAct/BioGRID) [PMID 32296183]; TMX2 (IntAct/BioGRID) [PMID 32296183]; TPRG1 (IntAct/BioGRID) [PMID 32296183]; TREX1 (IntAct/BioGRID) [PMID 32296183]; TSPAN10 (IntAct/BioGRID) [PMID 26186194, 28514442, 33961781]; UBXN8 (IntAct/BioGRID) [PMID 32296183]; UNC50 (IntAct/BioGRID) [PMID 32296183]; VAMP2 (IntAct/BioGRID) [PMID 32296183]; VAPA (IntAct/BioGRID) [PMID 32296183]; VAPB (IntAct/BioGRID) [PMID 32296183].
HSD17B13 interacts with XPO7 (BioGRID) [PMID 33961781]; YIPF2 (IntAct/BioGRID) [PMID 32296183]; YIPF4 (IntAct/BioGRID) [PMID 32296183].